Organism: Homo sapiens
Source: GeneSigDB
Tissue: Sarcoma
Study organism: Human
Platform: Clontech_Atlas_13K
Source paper: PMID 14576825, Table11

Genes (8):
CASP10, GDF15, MAP3K14, MMP2, MSH2, PLK3, PPM1D, XRCC4

Signature: Sarcoma_Xie03_8genes
Table 1. Gene expression profile after As-ODN inhibited SYT-SSX expression Total RNA was isolated using Qiagen RNeasy kit (Qiagen  Hilden  Germany) after 14 h As- or Mis-ODNs treatment. Human Cancer 1.2 Arrays Filters containing 1176 genes was purchased from Clontech (Germany). The probes labelling and hybridization were performed according to the manufacturer?s instructions. In brief  3 mg total RNA was converted into cDNA and labelled with [33P]dATP using the Clontech cDNA array labelling kit. The cDNA probes were then hybridized to the array filters. After washing the filters were exposed to imaging plates (BAS-MP 2040S; Fuji  Kanagawa  Japan) and scanned bya phosphorimager (Bio-Imaging Analyzer  BAS-2500; Fuji) with high-resolution (16 bit) tiff-format images. The images were imported and analysed using Atlas image analysis software (Clontech). To ensure the optimum quality of the hybridizations  one filter was maximally used twice. In order to confirm the reproducibility of the results  each sample was hybridized twice with different filters. The two independent hybridization images were then compared to each other using the Atlas Image software (Clontech) to avoid anymisinte rpretation. In our analysis  we divided genes into two categories according to their expression ratios (treated/untreated cells)  upregulated (ratio X2.0) and downregulated (ratio p0.5). *Signal intensityof genes from treated cells/signal intensityof genes from untreated (¬Lipofectin-treated) cells. **A measure of 0.5 mg of DNase-1-treated total RNA was reversed to cDNA byusing first-strand cDNA synthesis kit (Roche  Mnnheim  Germany). The PCR primers (TIB MOLBIOL Germany) are presented in Table 2. Standard curves were obtained by using serial dilutions of beta-globulin gene (DNA Control kit  Roche). PCR solution contains one mixture (DNA Fast Start Master SYBR Green 1 mix  Roche) with 1 ml of cDNA and 5?10 pmol of the primers. The PCR process was started at 951C for 12 min  then followed 45 cycles at 951C for 10 s  60?651C for 5 s and 721C for 10?20 s. Amplifications were followed by melting curve analysis using one cycle at 981C with 0 s hold  651C with 10 s hold and 951C with 0 s hold in the acquisition step mode. A negative control without cDNA template was run with everyassay . The expression of each gene was determined on the basis of kinetic approach using the LightCycler software. ***Ratio: Observed gene expressions in treated synovial cells/observed gene expressions in untreated (¬Lipofectin-treated) cells.
